Emery-Dreifuss muscular dystrophy
Xenopus laevis, Alliance of Genome Resources disease annotations

A muscular dystrophy that chiefly affects muscles used for movement (skeletal) and heart (cardiac) muscle.

Identifier: DOID:11726
Synonyms: benign scapuloperoneal muscular dystrophy with cardiomyopathy; benign scapuloperoneal muscular dystrophy with early contractures; EDMD; Emery Dreifuss syndrome; Emery-Dreifuss type muscular dystrophy; humeroperoneal neuromuscular disease
Parent terms: is a muscular dystrophy
Child terms with annotated genes: scapuloperoneal myopathy (2); X-linked Emery-Dreifuss muscular dystrophy 1 (2); autosomal dominant Emery-Dreifuss muscular dystrophy 4 (2); autosomal dominant Emery-Dreifuss muscular dystrophy 5 (1); X-linked Emery-Dreifuss muscular dystrophy 6 (2); autosomal dominant Emery-Dreifuss muscular dystrophy 7 (1); Autosomal Emery-Dreifuss Muscular Dystrophy (2)
Evidence codes: IEA electronic annotation

Associated genes (4):
- emd.L (emerin L homeolog): implicated via orthology, IEA based on EMD (Hsa)
- emd.S (emerin S homeolog): implicated via orthology, IEA based on EMD (Hsa)
- lmna.L (lamin A/C L homeolog): implicated via orthology, IEA based on LMNA (Hsa)
- lmna.S (lamin A/C S homeolog): implicated via orthology, IEA based on LMNA (Hsa)

Further genes annotated to more specific terms (6):
tmem43.L, fhl1.S, syne1.S, syne1.L, fhl1.L, syne2.L
